# ubiquitin-like protein ligase activity

Organism: Sus scrofa
Source: Gene Ontology annotations
Aspect: molecular function
Further genes annotated only to more specific terms: 353
Evidence codes: IBA biological aspect of ancestor; IEA electronic annotation

Catalysis of the transfer of a ubiquitin-like protein (ULP) to a substrate protein via the reaction X-ULP + S = X + S-ULP, where X is either an E2 or E3 enzyme, the X-ULP linkage is a thioester bond, and the S-ULP linkage is an isopeptide bond between the C-terminal glycine of ULP and the epsilon-amino group of lysine residues in the substrate.

Genes annotated directly (2):
- PML (PML nuclear body scaffold): enables, IBA
- TRIM13 (tripartite motif containing 13): enables, IEA

Identifier: GO:0061659
Synonyms: small conjugating protein ligase activity
Parent terms: is a ubiquitin-like protein transferase activity
Child terms with annotated genes: Atg8-family ligase activity (2); ubiquitin protein ligase activity (340); ISG15 ligase activity (1); NEDD8 ligase activity (3); SUMO ligase activity (14); UFM1 ligase activity (1)
